# Metabolism: lipid: CoA

Organism: Caenorhabditis elegans
Source: WormCat

Genes (9):
maa-1 pnk-1 pnk-4 ppcd-1 T02G5.7 T05G5.5 Y41E3.7 Y65B4A.8 ZK1320.9
